mitotic sister chromatid cohesion
Homo sapiens, Harmonizome dataset GO Biological Process Annotations 2023

The cell cycle process in which the sister chromatids of a replicated chromosome are joined along the entire length of the chromosome, from their formation in S phase through metaphase during a mitotic cell cycle. This cohesion cycle is critical for high fidelity chromosome transmission. (Gene Ontology, GO_0007064)

Link: http://amigo.geneontology.org/amigo/term/GO_0007064
Set type: biological process
Association: gene-biological process associations from curated gene annotations
Measurement: association by literature curation

Genes (20):
CDCA5, SGO1, PDS5A, MAU2, NIPBL, STAG2, SMC1A, ESCO2, STAG1, NPC1, ESCO1, HASPIN, HDAC8, PDS5B, DSCC1, RB1, BOD1, NAA50, SMC3, RAD21
